GOBP_NEGATIVE_REGULATION_OF_SKELETAL_MUSCLE_CELL_DIFFERENTIATION
Mus musculus, MSigDB 2026.2.Mm, GO biological process

negative regulation of skeletal muscle cell differentiation

Exact source: GO:2001015

Members (9):
- Akirin1 (akirin 1)
- Capn3 (calpain 3)
- Ephb1 (Eph receptor B1)
- Mir669a-2 (microRNA 669a-2)
- Mir669a-3 (microRNA 669a-3)
- Mstn (myostatin)
- Myocd (myocardin)
- S100b (S100 protein, beta polypeptide, neural)
- Six4 (sine oculis-related homeobox 4)
